Transcription factor: CDX4 (caudal type homeobox 4)
Species: Homo sapiens
Database: ChEA3 tissue library, pancreas
Content: genes co-expressed with the factor in samples of this tissue

Co-expressed genes (300):
CNGA2, RP11-597A11.3, RP11-192I24.1, RP11-766F14.2, BPIFB4, MYCLP2, FAM47B, PRB1, SPATA31D2P, LA16C-60G3.8, LPA, AZGP1P1, NPAP1P4, ADAM30, CYP2G2P, CKBP1, RP13-150K15.1, RP11-104C4.2, OR10C1, PRKACG, WDR31, PPP1R26P2, RP11-232A1.2, SLC35G4, S1PR3,
PABPC1P8, LECT2, ZNF646P1, RP11-548K12.5, ROPN1, OR11A1, OR7E94P, REXO1L6P, SPATA31B1P, CLUHP11, RP11-402K9.1, NPAP1P6, NPAP1P7, PRR20A, PRR20B, PRR20D, PRR20E, PPY2P, NOS2P3, NOBOX, RP11-395L14.13, GRIN2B, TEX13A, OPN1LW, RP11-597A11.4,
USP17L23, ABCC11, RP5-1000K24.2, TUBB8P5, SUCLG2P4, SIAH1P1, ITIH6, NUP210P1, ABCC12, HLA-L, SPATA31D5P, KIN, OR5BN1P, KLF8, CDH8, SLC14A2, IGFL4, GLDCP1, ZNF670-ZNF695, GALR1, RP11-114H7.2, AC008072.1, RP11-169L17.3, INO80C, ZAN,
SOX14, PATE2, NTRK3, DMRTC2, KIAA2012, OR2M3, SLCO1A2, PATE4, ZKSCAN3, FOXN3P1, AC018717.2, ADAM6, CHP2, GOLGA8R, CCDC144NL, DNAH11, AL590763.16, MGAT4C, ADAMTS17, REXO1L8P, DNM1P34, RGR, CFAP92, H1-4, PRR20C,
LILRB5, SALL4P2, DLGAP2, POU2AF1, SFTPB, OR4B1, ERVW-1, ZNF200, SPATA31E2P, PSMB11, KCNV1, RP11-12D5.4, ZNF705G, RP11-9J18.1, CTCFL, CPN2, RP11-15B24.3, TCP10L3, CCDC125, GADL1, ANKRD20A19P, SLC27A5, CICP20, SLC7A15P, RP11-813B8.1,
RP11-432M8.5, BIN2P1, ACSM2A, OR4C48P, AC105342.1, CYB5R5, DUX4L34, ZNF470, AKR1B15, KLRD1, CSHL1, USP6, APOL4, CYB5R4, PRB4, MAPK9, PLLP, SIGLEC21P, SIGLEC8, TPH2, LRRC3B, SPATA31A7, CMSS1, AL023806.1, SIGLEC29P,
SLC22A25, CAPS2, KCNB1, FGF13, STK33, USP17L7, HDGFL1, CNN2P7, MTCO1P47, FAM166AP6, GOLGA6L22, SPATA31A6, BMP15, SHC4, KLK3, SLC2A5, NEGR1, ADH4, FKBP4P8, TOGARAM2, CECR7, GARIN3, RP11-20B24.3, AC005034.2, ALG11,
KLHL33, FKRP, TUBB8, UTS2B, WDR89, C4BPB, SULT1C5P, PCDHA4, KYNU, MUC7, C12orf60, TTC34, HTRA4, KRT42P, TBC1D29P, CYP4A11, OPN1MW3, TTC7B, TEX9, BX004987.1, KIR3DX1, AF003529.2, SHISA9, ABCB10P1, ANTXRL,
KCNN2, USP17L2, RP11-307A17.2, RP11-93K22.7, KATNAL2, ABCD1P2, ABCA9, RP11-74M13.4, HNRNPA1P54, S100A7A, RARRES2P7, RP11-726G1.1, AC008132.13, RPL23AP82, RP11-12A20.6, MCF2L2, DNAAF4, AIPL1, CRELD2, RP11-419C19.1, RP5-1063M23.3, AC009299.4, SPATA31E1, MYORG, ALOX15P2,
RP11-10O17.1, B4GALNT2, RP3-359N14.1, FOXD4L5, ROCK1P1, ZNF562, ACBD7, FP325317.1, CTC-490E21.13, DUX4L45, DNM1P51, TPD52L1, RP11-424E7.6, TLR12P, EFCAB12, SPATA31A3, MED9, SYNPO2L, SSX13P, ZNF519, PLA2G2F, DYNAP, MPP4, REXO1L1P, DEFB118,
OR7C2, OR2T3, HERC2P4, HELB, PES1P1, WTIP, GLIPR1L2, LINC02898, SPAG11A, LA16C-60G3.7, SPMIP8, MTO1, EPS15P1, RP11-638I8.1, OR4C5, SLC6A11, SPATA31D3, ALG9, CICP4, CNGB1, COL6A5, LRRTM4, DNAJB8, ZNF788P, RP11-989E6.11,
SMAD2, IGKV2D-14, UBQLN3, LPO, BIN2P2, HTR3D, FAM169BP, MYH13, DMRTB1, TBC1D3P5, KLF18, ST8SIA5, SIRPB1, GALNTL6, RPL3L, CSPG4P12, CLUHP5, GRAMD4P2, RCC2P5, RP11-98J23.1, SERPINA13P, C1QTNF9, DUX4L33, RP11-1109M24.15, ZC3H11D
